Organism: Xenopus laevis
Source: Alliance of Genome Resources disease annotations
Evidence codes: IEA electronic annotation

Associated genes (5):
- b2m.L (beta-2-microglobulin L homeolog): implicated via orthology, IEA based on B2M (Hsa)
- b2m.S (beta-2-microglobulin S homeolog): implicated via orthology, IEA based on B2M (Hsa)
- fga.L (fibrinogen alpha chain L homeolog): implicated via orthology, IEA based on FGA (Hsa)
- fga.S (fibrinogen alpha chain S homeolog): implicated via orthology, IEA based on FGA (Hsa)
- lyz.L (lysozyme L homeolog): implicated via orthology, IEA based on LYZ (Hsa)

Disease: hereditary systemic amyloidosis 2
An amyloidosis that is characterized by the abnormal deposition of amyloid proteins that is located in the visceral organs, primarily the kidneys.
Identifier: DOID:0050636
Synonyms: AMYLD2; amyloidosis 8; amyloidosis VIII; familial renal amyloidosis; familial visceral amyloidosis; FAMILIAL VISCERAL AMYLOIDOSIS, OSTERTAG TYPE
Parent terms: is a autosomal dominant disease; is a Familial Amyloidosis
